Gene set: layer 6 of PrS
Species: Mus musculus
Database: Enrichr library Allen Brain Atlas
Set type: genes expressed above or below the brain average in a brain structure
Resource: http://www.brain-map.org/

Up-regulated or higher (301):
Grp, Abcc4, Adgra1, Aff3, Alox12b, Amhr2, Angptl1, Angptl7, Ankrd1, Antxr1, Ap4e1, Apbb1ip, Aph1b, Arhgap12, Arhgap26, Arx, As3mt, Asb9, B3galt2, Barx1, Bcdin3d, Bcl11b, Bcl6, Bhlhe40, Bhmt2,
Bmper, Bzw2, C16ORF70, C17ORF67, C1qb, C21ORF91, C2cd4c, C2ORF70, C6ORF120, Cacng8, Cblb, Cbr3, Cd14, Cdc42se1, Cdh20, Cdh24, Cfd, Chl1, Chrd, Chrna5, Chrna9, Chst3, Clock, Cog5, Col4a2,
Cplx3, Cr1l, Csrp1, Ctps1, Cwf19l2, CXORF56, CYP2F1, Cysltr2, Dand5, Dcaf4, Dcn, Dennd4c, Dkk3, Doc2a, Dtnbp1, Dtwd1, Dusp3, Dusp5, Ebf4, Echdc2, Elfn1, Elovl7, Entrep2, Hlf, Epha2,
Epha6, Epha7, Exoc6b, Fbxl5, Fezf2, Ffar2, Fkbp10, Fzd1, Gale, Gli3, Gnl3, Gpc4, Gpd2, Gpn1, Gpr161, Gpr33, Grik1, Grik4, Gtf3a, H1f6, Hcn1, Hesx1, Higd2a, Hirip3, Hmox2,
Hnf4g, Hsd11b2, Hsf2bp, Icam1, Ier5, Ift70b, Igfals, Igfbp4, Il18r1, Il1r1, Inpp5d, Itga8, Itpka, Kbtbd2, Kcnd1, Kcnmb2, Kcnmb3, KIAA0020, Klhl8, Kpna4, Kptn, Krt36, Krt79, Lct, Lgals2,
Tgs1, Lipk, Lipm, LOC100130301, Lratd2, Lxn, Man2a1, Matn2, Med24, Hgf, Mmp10, Mrgprx1, Msr1, Msrb2, Mtnr1b, Myadm, Mybl1, Myo1a, Ncr1, Ndst3, Ndst4, Nek8, Neurod6, Nfe2l3, Ngf,
Nr3c1, Nr3c2, Nr4a2, Nrp1, Nsl1, Nsun7, Ntsr2, Nup160, Ociad2, Opalin, Or10a2, Or4d5, Or4k5, Or56a4, P4ha3, Pabpc5, Pamr1, Parm1, Parp12, Parvg, Pcdhb6, Pcsk5, Pdcd1, Pdcd1lg2, Pdlim1,
Peds1, Pgm2, Pias2, Pigw, Pip4p2, Pirt, Pkhd1l1, Pkp2, Plekhb1, Plpp6, Ccn3, Plxna3, Ppid, Ppif, Prickle1, Prpf4, Prrg4, Prss58, Pthlh, Pus7l, Tns1, Rab3d, Rbm3, Rdm1, Rem1,
Rgs12, Rhbdl2, Rln3, Rnase12, Rnf19a, Rnft2, Rpain, Rspo1, Rspo2, Rxfp1, Rxrg, S100a1, Sack1a, Satb1, Satl1, SERPINB4, Serpini1, Sgcd, Shb, Six5, Slamf1, Slc14a2, Slc15a1, Slc16a13, Slc25a47,
Slc2a2, Nat2, Slc8a1, Slco4c1, Slit3, Smyd5, Sntb1, Snx11, Snx24, Snx25, Sobp, Spesp1, Spry4, Srp68, Sstr4, St6galnac3, Stac, Stat4, Stt3b, Sulf2, Syt8, Tbx6, Tcf4, Tdrd1, Teddm1a,
Tekt5, Thbs4, Thoc1, Thpo, Thrb, Tinag, Tle1, Tle4, Tmeff1, Tmem200a, Tmem44, Tmem82, Togaram1, Tor1b, Tox, Tram1l1, Trdmt1, Trhde, Trib2, Trim59, Trim65, Trip13, Trmt9b, Trpa1, Trpc4,
Tsen2, Tshz2, Tst, Twf2, Tyw1, Ube2c, Ube2e2, Ubqln3, Ubr7, Ubxn2a, Unc5c, Upk2, Usp4, Ust, Utp11, Vps13a, Wnt10a, Zbtb16, Zdhhc23, Zfp202, Zfp260, Zhx1, Zkscan17, Znrf4, Zscan10,
Zswim5

Down-regulated or lower (300):
Acacb, Accs, Acsm5, Adam11, Adam28, Adamts12, Adamts13, Adamts19, Adamts5, Adcy7, Adgrf5, Adora3, Agrn, Ahsg, Akr1b1, Akr1b10, Akr1d1, Aldh9a1, Alkbh1, Alkbh3, Amacr, Ankfn1, Ankrd6, Anxa13, Ap3s2,
Apobec4, Arg1, Arhgef16, Arl14, Arl6, Asb1, Asb5, Asf1b, Atf3, Bbox1, Birc5, Btk, C10ORF11, C12ORF60, C14ORF39, C17ORF74, C19ORF24, C1ORF52, C1ORF85, C1QTNF9B, C22ORF23, C2ORF68, C3ORF52, C9ORF64, C9ORF9,
Ca13, Camp, Cand2, Capn3, Casp2, Cbln3, Ccdc83, Cd200r1, Cd209a, Cd320, Cd79a, Cd96, Cda, Cdhr3, Ces5a, Chtf18, Clcc1, Cmpk1, Cnga2, Col15a1, Col2a1, Cpt1a, Crls1, Crybg2, Cryz,
Ctdp1, Cul7, Cyp26a1, Cyp7a1, Cyth2, Cyyr1, Ddx60, Dennd2c, Dhrs13, Dlk1, Dnajc25, Dnmt3b, Ebf1, Ebna1bp2, Efhd1, Ehhadh, Elp3, Emcn, Enox2, Epha8, Ephx3, Ercc6l, Etnk2, Fam161a, Fat1,
Fblim1, Fcf1, Foxa1, Gal, Gas2l1, Gask1a, Gimap4, Gkap1, Gli1, Gls, Glud1, Gnrh1, Gpc3, Gpr153, Gsx2, Gtf2a2, Ngb, Gucy1b1, Hacd1, Haus4, Haus8, Hck, Hdac10, Hebp2, Hlx,
Hpcal1, Hpse2, Ifit1, Ifit1bl2, Ifrd2, Il4, Iqcb1, Iqch, Irf6, Irx4, Isoc1, Itga10, Itga2b, Kcng2, Kera, KIAA0391, Klhdc8b, Klk7, Krcc1, Krt17, Krtcap3, Lcn12, Lep, Lgals8, LGALS9B,
Lim2, Lin9, Lingo4, Lipt2, Lpar5, Lsm10, Ltc4s, Lysmd3, Magel2, Map2k3, Gckr, Mdfi, Me2, Mex3d, Mia2, Mkrn1, Mlana, Mmrn2, Morc4, Mreg, Mrps23, Msh4, Msln, Mucl3, Mycbpap,
Myh14, Myom3, Nanos2, Ncapg, Ndufaf1, Nectin3, Nek5, Nfil3, Nhlh1, Nhs, Nid2, Nkain2, Nsun6, Nt5dc2, Nubp2, Nudt7, Pdik1l, Pdk4, Pdp2, Peg10, Pigf, Phospho2, Phox2a, Pid1, Pkd1l1,
Pla2g4a, Plaat1, Plaat5, Plcb3, Plin1, Plk3, Plxdc2, Pnpla2, Pou2af3, Ppef2, Ppih, Ppm1d, Pramel13, Prkg2, Prkra, Prlhr, Prokr2, Prph2, Prr9, Rab44, Radil, Rassf6, Rbp3, Rec8, Rfxank,
Rhbdf1, Rhbdf2, Rhpn1, Riok1, Ripk1, Ripk3, Rnase6, Rnf144a, Rnf222, Rpl30, Rpp21, Rps12, Rrad, RSPH3, Rsu1, Rtn4ip1, Sardh, Serp1, Shmt1, Shq1, Siglece, Sit1, Slc16a9, Slc22a15, Slc22a3,
Sat2, Slc7a5, Smpd2, Spef1, Spmap2, Sync, Taf12, Tap1, Tas2r131, Tbc1d10c, Tbxas1, Tcf21, Polk, Tex13b, Tle2, Tlx2, Tmcc2, Tmco4, Tmem121, Tmem45b, Tnip3, Tnk1, Tnn, Trpm1, Tspan4,
TTC30A, Ubl4a, Usp18, Usp8, Vsx2, Vwa5a, Wwp2, Xirp2, Xkr5, Xkr8, Zbtb49, Zc3h8, Zfhx3, Zfp263, Zfp503, Zfp521, Zfp592, Zfp593, Zfp608, Zfp618, Zfp687, Zkscan6, Zmpste24, ZNF208, ZNF395
